Organism: Caenorhabditis elegans
Source: Alliance of Genome Resources disease annotations
Evidence codes: IEA electronic annotation

Associated genes (1):
- abt-1 (ABC transporter domain-containing protein): implicated via orthology, IEA based on ABCA5 (Hsa)

Further genes annotated to more specific terms (16):
dpff-1, swsn-2.2, swsn-7, snfc-5, swsn-1, nte-1, swsn-4, ham-3, sem-2, phf-10, F17E5.2, irk-3, let-526, hlh-8, nte-2, swsn-3

Disease: hypertrichosis
A hair disease characterized by hair growth that is abnormal in quantity or location.
Identifier: DOID:420
Synonyms: hypertrichoses
Parent terms: is a hair disease
Child terms with annotated genes: Fontaine progeroid syndrome (1); Barber-Say syndrome (1); hypertrichotic osteochondrodysplasia Cantu type (1); Oliver-McFarlane syndrome (2); Coffin-Siris syndrome (11)
